Organism: Xenopus tropicalis
Source: Gene Ontology annotations
Aspect: biological process
Evidence codes: IBA biological aspect of ancestor

Genes annotated directly (1):
- alkbh1 (alkB homolog 1, histone H2A dioxygenase): involved in, IBA

GO term: oxidative RNA demethylation
The removal of the methyl group from one or more nucleotides within an RNA molecule involving oxidation (i.e. electron loss) of one or more atoms.
Identifier: GO:0035513
Parent terms: is a RNA modification; is a oxidative demethylation
